Organism: Homo sapiens
Source: Harmonizome dataset Pathway Commons Protein-Protein Interactions
Set type: interacting protein
Association: protein-protein associations from low-throughput or high-throughput protein-protein interaction data
Measurement: association by data aggregation

Genes (13):
VPS4A ARHGAP35 UBXN11 PLXNB1 ARHGAP5 FNBP1 RRAS RACGAP1 ARHGAP26 MEOX2 ARHGAP10 PLEKHG5 RGS14

Gene list: RND2
Rho family GTPase 2. This gene encodes a member of the Rho GTPase family, whose members play a key role in the regulation of actin cytoskeleton organization in response to extracellular growth factors. This particular family member has been implicated in the regulation of neuronal morphology and endosomal trafficking. The gene localizes to chromosome 17 and is the centromeric neighbor of the breast-ovarian cancer susceptibility gene BRCA1. [provided by RefSeq, Jul 2008] (NCBI Entrez Gene Database, 8153)
Link: http://www.ncbi.nlm.nih.gov/gene/8153
